Ourebia ourebi: curated Gene Ontology annotations
Source: UniProt-GOA
Evidence codes: ISS sequence or structural similarity

mitochondrial inner membrane (cellular component, GO:0005743)
- MT-CYB (Cytochrome b): located in, ISS
- MT-CO3 (Cytochrome c oxidase subunit 3): located in, ISS

respiratory chain complex IV (cellular component, GO:0045277)
- MT-CO3: part of, ISS

respiratory chain complex IV assembly (biological process, GO:0008535)
- MT-CO3: involved in, ISS

cytochrome-c oxidase activity (molecular function, GO:0004129)
- MT-CO3: enables, ISS
